Relations of Homo sapiens AFG3L2 in curated interaction databases, through Pathway Commons

AFG3L2 interacts with AARS2 (BioGRID) [PMID 34079125]; AATK (IntAct/BioGRID) [PMID 35384245]; ACAD9 (BioGRID) [PMID 32877691]; ACBD5 (BioGRID) [PMID 34079125]; AHCTF1 (BioGRID) [PMID 33961781]; AIFM1 (IntAct/BioGRID) [PMID 29568061, 34079125]; AK2 (BioGRID) [PMID 26344197]; AKAP1 (BioGRID) [PMID 34079125]; ANAPC2 (BioGRID) [PMID 34079125]; ANO7 (BioGRID) [PMID 32176628]; APOO (BioGRID) [PMID 32877691]; APOOL (BioGRID) [PMID 33961781]; APP (BioGRID) [PMID 21832049]; ARF6 (BioGRID) [PMID 34079125]; ARMC8 (BioGRID) [PMID 29911972]; ATAD3A (IntAct) [PMID 22453275]; ATG12 (BioGRID) [PMID 34079125]; ATG16L1 (BioGRID) [PMID 37689310]; ATP1A1 (BioGRID) [PMID 26344197]; ATP5F1A (BioGRID) [PMID 26344197]; ATP5PB (BioGRID) [PMID 26344197]; AUH (BioGRID) [PMID 32877691]; AURKAIP1 (IntAct/BioGRID) [PMID 29568061]; AXL (IntAct/BioGRID) [PMID 35384245]; B2M (IntAct) [PMID 28169297].
AFG3L2 interacts with BECN1 (IntAct/BioGRID) [PMID 20562859]; BRD1 (BioGRID) [PMID 31753913]; BRD7 (BioGRID) [PMID 30940648]; BSG (BioGRID) [PMID 34709727]; BTK (IntAct/BioGRID) [PMID 21080425]; BTRC (BioGRID) [PMID 25900982]; C11orf52 (BioGRID) [PMID 34079125]; C15orf39 (BioGRID) [PMID 33961781]; C15orf48 (BioGRID) [PMID 27499296]; C1QBP (BioGRID) [PMID 32877691]; C8orf82 (BioGRID) [PMID 32877691]; C9orf78 (BioGRID) [PMID 35241646]; CCDC8 (BioGRID) [PMID 24711643]; CCDC90B (BioGRID) [PMID 32877691]; CCNF (BioGRID) [PMID 36114006]; CDC34 (BioGRID) [PMID 29564676]; CDC42 (BioGRID) [PMID 31871319]; CFTR (IntAct) [PMID 36012204]; CHCHD1 (BioGRID) [PMID 32877691]; CHCHD2 (BioGRID) [PMID 27499296]; CHD4 (BioGRID) [PMID 33961781]; CISD3 (BioGRID) [PMID 27499296]; CLEC16A (BioGRID) [PMID 36538041]; CLEC4E (BioGRID) [PMID 34709727]; CLN3 (IntAct/BioGRID) [PMID 20562859].
AFG3L2 interacts with CLPB (BioGRID) [PMID 32877691]; CLPP (BioGRID) [PMID 31056398, 32628020]; COQ2 (BioGRID) [PMID 27499296]; COQ9 (BioGRID) [PMID 27499296]; COX14 (IntAct/BioGRID) [PMID 29568061]; COX15 (BioGRID) [PMID 32877691]; COX4I1 (IntAct/BioGRID) [PMID 29568061, 34079125]; COX8A (BioGRID) [PMID 34079125]; CRYZ (BioGRID) [PMID 32877691]; CS (BioGRID) [PMID 32877691, 34079125]; CSNK1A1 (BioGRID) [PMID 27684187]; CTNNA1 (BioGRID) [PMID 34079125]; CUL3 (BioGRID) [PMID 35563538]; CUL4A (BioGRID) [PMID 32235678]; CYC1 (BioGRID) [PMID 26344197]; CYLD (BioGRID) [PMID 27591049]; DCAF11 (BioGRID) [PMID 37689310]; DDRGK1 (BioGRID) [PMID 32807901]; DDX28 (BioGRID) [PMID 32877691]; DHFR2 (BioGRID) [PMID 34079125]; DHX30 (BioGRID) [PMID 32877691]; DIABLO (BioGRID) [PMID 32877691]; DIRAS3 (BioGRID) [PMID 34079125]; DNAJA3 (BioGRID) [PMID 33957083]; DNAJC15 (BioGRID) [PMID 33957083].
AFG3L2 interacts with DNAJC19 (BioGRID) [PMID 33957083, 33961781]; DNAJC28 (BioGRID) [PMID 33957083]; DNAJC30 (BioGRID) [PMID 33957083]; DNAJC4 (BioGRID) [PMID 33957083]; DNAJC5 (BioGRID) [PMID 33957083]; DNAJC7 (BioGRID) [PMID 33957083]; DST (BioGRID) [PMID 33961781]; DUSP26 (BioGRID) [PMID 28675297]; DUSP6 (BioGRID) [PMID 28675297]; DUSP7 (BioGRID) [PMID 28675297]; DUSP9 (BioGRID) [PMID 28675297]; E2F3 (IntAct) [PMID 22157815]; EFTUD2 (BioGRID) [PMID 28515276]; EGFR (BioGRID) [PMID 24797263]; EGLN3 (BioGRID) [PMID 26972000]; ELL2 (IntAct/BioGRID) [PMID 26496610]; EMC1 (BioGRID) [PMID 27342126]; ERBB2 (IntAct/BioGRID) [PMID 35384245]; ESR1 (IntAct/BioGRID) [PMID 31527615]; ESR2 (BioGRID) [PMID 29509190]; EXD2 (BioGRID) [PMID 32877691]; EZH2 (BioGRID) [PMID 27634302]; FASTKD2 (BioGRID) [PMID 32877691]; FASTKD3 (BioGRID) [PMID 32877691]; FASTKD5 (BioGRID) [PMID 32877691].
AFG3L2 interacts with FBXO6 (BioGRID) [PMID 22268729]; FBXW7 (BioGRID) [PMID 33658012]; FGFR3 (IntAct/BioGRID) [PMID 35384245]; FHIP2B (IntAct) [PMID 34882091]; FIS1 (BioGRID) [PMID 32877691]; FKBP8 (BioGRID) [PMID 32877691]; FLOT1 (BioGRID) [PMID 34079125]; FLT3 (IntAct/BioGRID) [PMID 35384245]; FLT4 (IntAct/BioGRID) [PMID 35384245]; G3BP1 (IntAct) [PMID 34901782]; G3BP2 (IntAct) [PMID 34901782]; GATD3 (BioGRID) [PMID 32877691]; GBA2 (IntAct/BioGRID) [PMID 26496610]; GFM1 (BioGRID) [PMID 32877691]; GFM2 (BioGRID) [PMID 32877691]; GJA10 (IntAct/BioGRID) [PMID 30021884]; GJD3 (BioGRID) [PMID 34079125]; GNB2 (BioGRID) [PMID 37689310]; GRSF1 (BioGRID) [PMID 29395067, 32877691]; GRWD1 (BioGRID) [PMID 29991511]; H4C1 (BioGRID) [PMID 30804502]; H4C11 (BioGRID) [PMID 30804502]; H4C12 (BioGRID) [PMID 30804502]; H4C13 (BioGRID) [PMID 30804502]; H4C14 (BioGRID) [PMID 30804502].
AFG3L2 interacts with H4C15 (BioGRID) [PMID 30804502]; H4C16 (BioGRID) [PMID 30804502]; H4C2 (BioGRID) [PMID 30804502]; H4C3 (BioGRID) [PMID 30804502]; H4C4 (BioGRID) [PMID 30804502]; H4C5 (BioGRID) [PMID 30804502]; H4C6 (BioGRID) [PMID 30804502]; H4C8 (BioGRID) [PMID 30804502]; H4C9 (BioGRID) [PMID 30804502]; HAX1 (BioGRID) [PMID 32877691]; HINT2 (BioGRID) [PMID 32877691]; HIPK4 (IntAct/BioGRID) [PMID 23602568]; HSCB (BioGRID) [PMID 33957083]; HSD17B11 (BioGRID) [PMID 34079125]; HSD17B12 (BioGRID) [PMID 26344197]; HSD3B7 (BioGRID) [PMID 34079125]; HSPA9 (BioGRID) [PMID 33957083]; HSPD1 (IntAct/BioGRID) [PMID 29568061]; HTRA2 (IntAct/BioGRID) [PMID 31617661]; HTT (IntAct) [PMID 32814053]; IMMP1L (IntAct/BioGRID) [PMID 31617661]; IMMP2L (IntAct/BioGRID) [PMID 31617661]; INPPL1 (BioGRID) [PMID 33961781]; INSR (IntAct/BioGRID) [PMID 35384245]; INTU (IntAct/BioGRID) [PMID 27173435].
AFG3L2 interacts with IRAK1 (IntAct/BioGRID) [PMID 32707033]; JUN (IntAct) [PMID 25609649]; KIF14 (BioGRID) [PMID 31586073]; LAMTOR1 (BioGRID) [PMID 34079125]; LCK (BioGRID) [PMID 34079125]; LMAN1 (BioGRID) [PMID 34079125]; LONP1 (BioGRID) [PMID 32877691]; LRPPRC (BioGRID) [PMID 32877691]; LRRK2 (IntAct) [PMID 24725412, 31046837]; LYN (BioGRID) [PMID 36736316]; MACF1 (BioGRID) [PMID 33961781]; MAD2L2 (IntAct/BioGRID) [PMID 29656893, 30022168, 30154076]; MAGEA12 (BioGRID) [PMID 33961781]; MAGEA2 (BioGRID) [PMID 33961781]; MAGEA2B (BioGRID) [PMID 33961781]; MAGEA6 (BioGRID) [PMID 33961781]; MAIP1 (BioGRID) [PMID 27499296]; MAP3K6 (BioGRID) [PMID 36736316]; MAPK8IP2 (IntAct/BioGRID) [PMID 21900206]; MAPT (IntAct) [PMID 35063084]; MAVS (BioGRID) [PMID 32877691]; MCU (BioGRID) [PMID 32877691]; MCUB (BioGRID) [PMID 32877691]; MCUR1 (BioGRID) [PMID 32877691]; MDC1 (BioGRID) [PMID 29656893].
AFG3L2 interacts with MDH2 (BioGRID) [PMID 32877691]; MED20 (IntAct/BioGRID) [PMID 25281560]; METTL15 (BioGRID) [PMID 32877691]; METTL17 (BioGRID) [PMID 32877691]; MFSD4A (BioGRID) [PMID 33961781]; MGST3 (IntAct/BioGRID) [PMID 29568061]; MICU1 (BioGRID) [PMID 33961781]; MIX23 (BioGRID) [PMID 27499296]; MRM1 (BioGRID) [PMID 29568061]; MRPL11 (BioGRID) [PMID 32877691]; MRPL58 (IntAct/BioGRID) [PMID 20186120, 32877691]; MRPS12 (BioGRID) [PMID 32877691]; MRPS26 (BioGRID) [PMID 32877691]; MRRF (BioGRID) [PMID 32877691]; MS4A4A (IntAct/BioGRID) [PMID 30833792]; MTCH1 (BioGRID) [PMID 32877691]; MTCH2 (BioGRID) [PMID 32877691]; MTERF3 (BioGRID) [PMID 32877691]; MTFMT (BioGRID) [PMID 32877691]; MTG1 (BioGRID) [PMID 32877691]; MTG2 (BioGRID) [PMID 32877691]; MTIF2 (BioGRID) [PMID 32877691]; MTIF3 (BioGRID) [PMID 32877691]; MTNAP1 (BioGRID) [PMID 32877691]; MTRES1 (BioGRID) [PMID 32877691].
AFG3L2 interacts with MTRF1 (BioGRID) [PMID 32877691]; MTRF1L (BioGRID) [PMID 32877691]; MTRFR (BioGRID) [PMID 32877691]; MYC (BioGRID) [PMID 29467282]; NAA40 (BioGRID) [PMID 33916271]; NDUFA11 (IntAct/BioGRID) [PMID 24344204]; NDUFA13 (IntAct/BioGRID) [PMID 24344204]; NDUFA4 (BioGRID) [PMID 27499296]; NDUFA9 (BioGRID) [PMID 26344197]; NDUFS1 (BioGRID) [PMID 26344197]; NDUFS8 (BioGRID) [PMID 26344197]; NEDD1 (IntAct/BioGRID) [PMID 26496610]; NF2 (BioGRID) [PMID 26549023]; NGRN (BioGRID) [PMID 32877691]; NR2C2 (BioGRID) [PMID 30463901]; NTRK1 (IntAct/BioGRID) [PMID 25921289, 35384245]; NTRK3 (IntAct/BioGRID) [PMID 35384245]; NUP155 (BioGRID) [PMID 34079125]; OCIAD1 (BioGRID) [PMID 27499296, 32877691]; OMA1 (IntAct/BioGRID) [PMID 31617661]; OPTN (BioGRID) [PMID 33545068]; OTC (BioGRID) [PMID 32877691]; P2RY6 (IntAct/BioGRID) [PMID 30833792]; PAM16 (BioGRID) [PMID 33961781]; PARL (IntAct/BioGRID) [PMID 31617661].
AFG3L2 interacts with PDHA1 (BioGRID) [PMID 34079125]; PDK1 (IntAct/BioGRID) [PMID 29568061]; PDP2 (IntAct/BioGRID) [PMID 27880917]; PEX14 (BioGRID) [PMID 34079125]; PEX3 (BioGRID) [PMID 34079125]; PHB1 (BioGRID) [PMID 26344197, 27025967]; PHB2 (BioGRID) [PMID 26344197, 34079125]; PHC2 (IntAct/BioGRID/HPRD) [PMID 16169070]; PLEKHA4 (BioGRID) [PMID 31091453]; PMPCA (BioGRID) [PMID 32877691]; PMPCB (BioGRID) [PMID 32877691]; PPP1R15A (IntAct) [PMID 29109149]; PRKN (BioGRID) [PMID 35256949, 35509820]; PTEN (BioGRID) [PMID 30631154]; PTPMT1 (BioGRID) [PMID 27499296]; PXMP2 (BioGRID) [PMID 34079125]; RAB11A (BioGRID) [PMID 34079125]; RAC1 (BioGRID) [PMID 31871319]; RAC2 (IntAct/BioGRID) [PMID 21900206, 31871319]; RAC3 (BioGRID) [PMID 31871319]; RAD21 (BioGRID) [PMID 33961781]; RAF1 (IntAct) [PMID 37045861]; RBM45 (IntAct/BioGRID) [PMID 26496610]; RC3H1 (BioGRID) [PMID 23663784]; RC3H2 (BioGRID) [PMID 23663784].
AFG3L2 interacts with RCC1L (BioGRID) [PMID 32877691]; RECQL4 (BioGRID) [PMID 29229926]; RHOA (BioGRID) [PMID 31871319]; RHOB (BioGRID) [PMID 31871319]; RHOC (BioGRID) [PMID 31871319]; RHOD (BioGRID) [PMID 31871319]; RHOF (BioGRID) [PMID 31871319]; RHOG (BioGRID) [PMID 31871319]; RHOH (BioGRID) [PMID 31871319]; RHOJ (BioGRID) [PMID 31871319]; RHOT2 (BioGRID) [PMID 32877691]; RHOU (BioGRID) [PMID 31871319]; RIPK4 (IntAct/BioGRID) [PMID 26972000]; RMND1 (BioGRID) [PMID 32877691]; RND1 (BioGRID) [PMID 31871319]; RND2 (BioGRID) [PMID 31871319]; RNF139 (BioGRID) [PMID 32614325]; RNF167 (IntAct/BioGRID) [PMID 23414517]; RNF2 (BioGRID) [PMID 24457600]; RNF31 (BioGRID) [PMID 27545878]; RNF4 (BioGRID) [PMID 29180619]; RPN1 (BioGRID) [PMID 26344197]; RPUSD3 (BioGRID) [PMID 32877691]; RPUSD4 (BioGRID) [PMID 32877691]; SAMM50 (BioGRID) [PMID 32877691].
AFG3L2 interacts with SCO1 (IntAct/BioGRID) [PMID 29568061]; SEC61A1 (BioGRID) [PMID 24981860]; SEC61B (BioGRID) [PMID 34079125]; SFXN1 (IntAct/BioGRID) [PMID 29568061, 34079125]; SLC16A1 (BioGRID) [PMID 24981860]; SLC16A11 (IntAct) [PMID 28666119]; SLC1A5 (BioGRID) [PMID 24981860]; SLC25A12 (BioGRID) [PMID 32877691]; SLC25A3 (BioGRID) [PMID 26344197]; SLC25A46 (BioGRID) [PMID 32877691]; SLC25A51 (BioGRID) [PMID 32877691]; SLC38A1 (IntAct) [PMID 25561175]; SLIRP (BioGRID) [PMID 32877691]; SOCS6 (BioGRID) [PMID 28883622]; SPRTN (BioGRID) [PMID 33567341]; SPTLC1 (BioGRID) [PMID 24981860]; SRC (BioGRID) [PMID 36736316]; SSBP1 (BioGRID) [PMID 32877691]; SSH1 (BioGRID) [PMID 28675297]; STAU1 (BioGRID) [PMID 29395067]; STK32C (IntAct/BioGRID) [PMID 32707033]; STYXL1 (BioGRID) [PMID 28675297]; SUPV3L1 (BioGRID) [PMID 33961781]; SURF1 (BioGRID) [PMID 32877691]; SUZ12 (BioGRID) [PMID 24457600, 27634302].
AFG3L2 interacts with TACO1 (BioGRID) [PMID 32877691]; TBC1D32 (BioGRID) [PMID 32060556]; TBRG4 (BioGRID) [PMID 32877691]; TBX2 (BioGRID) [PMID 33961781]; TBX3 (BioGRID) [PMID 33961781]; TEC (BioGRID) [PMID 36736316]; TEFM (BioGRID) [PMID 32877691]; TFAM (BioGRID) [PMID 32877691]; TGS1 (IntAct/BioGRID) [PMID 26496610]; TIFAB (IntAct) [PMID 32101751]; TIMM29 (BioGRID) [PMID 32877691]; TIMMDC1 (IntAct/BioGRID) [PMID 24344204]; TMCO1 (BioGRID) [PMID 26344197]; TMEM41B (BioGRID) [PMID 30352685]; TMEM70 (BioGRID) [PMID 32877691]; TMPRSS11B (BioGRID) [PMID 34709727]; TMPRSS2 (BioGRID) [PMID 34709727]; TMPRSS4 (BioGRID) [PMID 34709727]; TNFRSF1A (IntAct) [PMID 14743216]; TOMM20 (IntAct/BioGRID) [PMID 29568061]; TOMM22 (IntAct/BioGRID) [PMID 29568061]; TRAP1 (BioGRID) [PMID 34079125]; TRIM25 (BioGRID) [PMID 29117863]; TRIM67 (BioGRID) [PMID 36215168]; TRMT61B (IntAct/BioGRID) [PMID 29568061].
AFG3L2 interacts with TRUB2 (BioGRID) [PMID 32877691]; TSFM (BioGRID) [PMID 32877691]; TUBA1A (IntAct/BioGRID) [PMID 29568061]; TUBA1C (IntAct/BioGRID) [PMID 26496610]; TUFM (BioGRID) [PMID 32877691]; UBB (BioGRID) [PMID 33961781]; UBQLN2 (BioGRID) [PMID 30442662]; UFL1 (BioGRID) [PMID 32807901]; UQCRC2 (BioGRID) [PMID 26344197]; UQCRQ (BioGRID) [PMID 26344197]; USF1 (IntAct/BioGRID) [PMID 26496610]; USP50 (IntAct/BioGRID) [PMID 19615732]; VIRMA (BioGRID) [PMID 29507755]; VWA8 (BioGRID) [PMID 32877691]; WSB2 (BioGRID) [PMID 37689310]; WWOX (BioGRID) [PMID 30619736]; YES1 (BioGRID) [PMID 36736316]; ZFHX4 (BioGRID) [PMID 33961781]; ZFPL1 (BioGRID) [PMID 34079125]; ZRANB1 (BioGRID) [PMID 35944360]; ZZZ3 (BioGRID) [PMID 33961781].
AFG3L2 is in a complex with ATP5MG (CORUM) [PMID 17331979]; FXN (CORUM) [PMID 17331979]; HSPA9 (CORUM) [PMID 17331979]; HSPD1 (CORUM) [PMID 17331979]; LYRM4 (CORUM) [PMID 17331979]; SDHA (CORUM) [PMID 17331979].